Organism: Danio rerio
Source: FishEnrichr library GO Biological Process GeneRIF
Set type: genes linked to the term through PubMed papers that mention both

Genes (11):
lpar2b, hs1bp3, synj1, lrh1, enpp2, pip5k1aa, lpar3, dysf, snx25, lpar6, apoba

Gene list: phosphatidic acid biosynthetic process (GO:0006654)
